Interleukin-10 signaling pathway
Homo sapiens, Rat Genome Database Pathway Ontology annotations

Interleukin-10 signaling is involved in various immunomodulatory functions. It promotes the release of immune mediators and antigen presentation, exerting important anti-inflammatory effects that may primarily characterize this family member. Signaling by Il-10 and the other members of the family activate the intracellular Jak-Stat cascade.

Identifier: PW:0000515
Parent terms: is a interleukin-10 family mediated signaling pathway
Evidence codes: ISO sequence orthology; TAS traceable author statement

Genes annotated directly (7):
- IL10RB (interleukin 10 receptor subunit beta): TAS PMID:21115385
- STAT1 (signal transducer and activator of transcription 1): TAS PMID:21115385
- TYK2 (tyrosine kinase 2): TAS PMID:21115385
- JAK1 (Janus kinase 1): TAS PMID:21115385
- IL10 (interleukin 10): TAS PMID:15032600; TAS PMID:21115385; ISO PMID:19428551
- IL10RA (interleukin 10 receptor subunit alpha): TAS PMID:21115385; ISO PMID:19428551
- STAT3 (signal transducer and activator of transcription 3): TAS PMID:21115385; ISO PMID:19428551
